# DMPK

Organism: Homo sapiens
Source: miEAA, miRTarBase mature

microRNAs (20):
- hsa-miR-6816-3p
- hsa-miR-107
- hsa-miR-103a-3p
- hsa-miR-497-5p
- hsa-miR-6850-3p
- hsa-miR-15a-5p
- hsa-miR-195-5p
- hsa-miR-7157-5p
- hsa-miR-1179
- hsa-miR-16-5p
- hsa-miR-15b-5p
- hsa-miR-187-5p
- hsa-miR-361-3p
- hsa-miR-4310
- hsa-miR-424-5p
- hsa-miR-4530
- hsa-miR-624-3p
- hsa-miR-335-5p
- hsa-miR-1225-3p
- hsa-miR-6838-5p
